Disease: selective pituitary thyroid hormone resistance
Species: Danio rerio
Database: Alliance of Genome Resources disease annotations
Description: A hyperthyroidism characterized by mild to moderate hyperthyroidism, impaired pituitary response to thyroid hormone, elevated levels of thyroid hormone, and association with thyrotoxic features that has material basis in heterozygous mutation in the THRB gene on chromosome 3p24.2.
Identifier: DOID:0111374
Synonyms: familial hyperthyroidism due to inappropriate thyrotropin secretion; pituitary resistance to thyroid hormone; PRTH; selective pituitary resistance to thyroid hormone
Parent terms: is a autosomal dominant disease; is a hyperthyroidism
Evidence codes: IEA electronic annotation

Associated genes (1):
- thrb (thyroid hormone receptor beta): implicated via orthology, IEA based on THRB (Hsa)
